# Genitopatellar Syndrome

Organism: Rattus norvegicus
Source: Rat Genome Database disease ontology annotations
Evidence codes: ISO sequence orthology

Genes annotated directly (1):
- Kat6b (lysine acetyltransferase 6B): ISO from CTD; ISO from OMIM; ISO from ClinVar PMID:16199547; 1 more

Identifier: DOID:9005520
Synonyms: Absent Patellae, Scrotal Hypoplasia, Renal Anomalies, Facial Dysmorphism, and Mental Retardation; GTPTS
Parent terms: is a intellectual disability; is a syndrome; is a Urogenital Abnormalities; is a Psychomotor Disorders; is a Craniofacial Abnormalities
